Organism: Mus musculus
Source: miEAA, GO Annotations indirect mature

microRNAs (113):
mmu-miR-466l-5p, mmu-miR-5110, mmu-miR-129-2-3p, mmu-miR-466i-5p, mmu-miR-324-3p, mmu-miR-1954, mmu-miR-743b-3p, mmu-miR-33-5p, mmu-miR-3064-5p, mmu-miR-129-1-3p, mmu-miR-376c-3p, mmu-miR-221-3p, mmu-miR-5101, mmu-miR-30d-5p, mmu-miR-3082-5p, mmu-miR-742-3p, mmu-miR-466p-5p, mmu-miR-1897-5p, mmu-miR-497a-5p, mmu-miR-433-3p, mmu-miR-877-5p, mmu-miR-3089-5p, mmu-let-7b-5p, mmu-miR-195a-5p, mmu-miR-465c-5p,
mmu-miR-384-5p, mmu-miR-1187, mmu-miR-181b-1-3p, mmu-miR-466d-5p, mmu-miR-3101-5p, mmu-miR-503-5p, mmu-miR-541-5p, mmu-miR-1195, mmu-miR-770-3p, mmu-miR-741-3p, mmu-miR-204-5p, mmu-miR-1896, mmu-miR-465a-5p, mmu-miR-1906, mmu-miR-1928, mmu-miR-509-3p, mmu-miR-322-5p, mmu-miR-5124a, mmu-miR-155-5p, mmu-miR-323-3p, mmu-miR-1931, mmu-miR-19b-3p, mmu-miR-804, mmu-miR-1907, mmu-miR-211-5p,
mmu-miR-301b-3p, mmu-miR-880-3p, mmu-miR-136-5p, mmu-miR-568, mmu-miR-15b-5p, mmu-miR-3473c, mmu-miR-1903, mmu-miR-181a-5p, mmu-miR-425-5p, mmu-miR-3064-3p, mmu-miR-299a-3p, mmu-miR-654-3p, mmu-miR-17-5p, mmu-miR-199a-5p, mmu-miR-206-3p, mmu-miR-30e-5p, mmu-miR-669g, mmu-miR-126a-3p, mmu-miR-466a-5p, mmu-miR-203-3p, mmu-miR-7a-2-3p, mmu-miR-26a-5p, mmu-miR-3085-3p, mmu-miR-7a-5p, mmu-miR-34a-5p,
mmu-miR-222-3p, mmu-miR-343, mmu-miR-383-5p, mmu-miR-16-5p, mmu-miR-30c-5p, mmu-miR-30b-5p, mmu-miR-1a-3p, mmu-miR-466e-5p, mmu-miR-758-3p, mmu-miR-7a-1-3p, mmu-miR-693-5p, mmu-miR-7b-5p, mmu-miR-34b-5p, mmu-miR-362-5p, mmu-miR-129-5p, mmu-miR-30a-5p, mmu-miR-124-3p, mmu-miR-3113-5p, mmu-miR-669b-5p, mmu-miR-374b-5p, mmu-miR-466k, mmu-miR-465b-5p, mmu-miR-139-5p, mmu-miR-411-5p, mmu-miR-342-3p,
mmu-miR-24-3p, mmu-miR-9-5p, mmu-miR-340-5p, mmu-miR-3961, mmu-miR-149-5p, mmu-miR-488-3p, mmu-miR-3065-5p, mmu-miR-5123, mmu-miR-15a-5p, mmu-miR-509-5p, mmu-miR-743a-3p, mmu-miR-875-3p, mmu-miR-223-3p

microRNA set: phosphatidylinositol-4,5-bisphosphate binding (GO:0005546)
